# T helper 2(Th2) cell, Aorta

Organism: Mus musculus
Source: CellMarker 2.0
Tissue: Aorta
Condition: normal

Marker genes (1):
- Gata3 (GATA binding protein 3): experiment (PMID 34862465)

Cell Ontology: CL:0000546
Papers: Single-cell analysis of salt-induced hypertensive mouse aortae reveals cellular heterogeneity and state changes. Experimental & molecular medicine 2021 (PMID 34862465)
